# bent

Organism: Homo sapiens
Source: Harmonizome dataset GeneRIF Biological Term Annotations
Set type: biological term
Association: gene-biological term associations from literature-supported statements describing functions of genes
Measurement: association by literature curation

Genes (19):
HMGB1, ITGAL, ITGB2, NPC2, ITGAV, ITGA5, APC, FEN1, ITGAX, YWHAG, ITGB3, SRY, TBP, ITGB1, KHDRBS1, PLAUR, TH, FGFR2, NPC1
